# alveolar cell

Organism: Homo sapiens
Source: Harmonizome dataset TISSUES Text-mining Tissue Protein Expression Evidence Scores
Set type: tissue
Association: protein-tissue associations from automated text-mining of biomedical literature
Measurement: association by text-mining

Any cell of the walls of the pulmonary alveoli; the term is often limited to alveolar epithelial cells (type I and type II alveolar cells) and alveolar macrophages. (BRENDA Tissue and Enzyme Source Ontology, BTO_0000395)

Genes (384):
SFTPC, SFTPB, PROS2P, ABCA3, SFTPD, NKX2-1, FGF7, SCGB1A1, MUC1, AQP5, LPCAT3, CAT, NAPSA, SFTPA1, SOD2, RAB38, SFTPA2, TNF, PCNA, FN1, TGFB1, CKAP4, KRT18, DNTT, IL1B,
CASP3, ALB, CPM, FGF10, ALPP, PDPN, ALPG, ALPL, SCNN1A, DNAH8, SFTA3, CHKA, HPS1, CAV1, PLA2G1B, ICAM1, CCL26, SFTA2, GPX1, FOXJ1, TP53, GPX4, LPCAT1, INTS12, GPX5,
CD68, ANXA7, ACE2, CEBPD, DECR1, CYP2B6, CSN2, FOXM1, CAV2, CXCL8, GSTCD, CCL24, PTHLH, CCL2, LYZ, AGER, BAX, TSPO, RLIM, CYP1A1, SCNN1G, CCL3, GLB1, TLR4, FGF1,
CSN1S1, IGF1, INS, POR, ATP6V1C2, SOD3, GSR, CCDC59, SCNN1B, TSC2, AQP3, GPR162, CDH1, PCLAF, FASLG, SLC34A2, LRP2, MED27, MMP2, ASPH, ARL5A, SERPINH1, ABCA12, FOXA1, MMP12,
IFNL1, GGT1, LAMP3, HPS4, CEACAM6, GNPAT, IL1A, ACE, IL6, CYP20A1, RPS21, HSD17B11, KLHL20, ARL14, AKR7A3, ITGB6, CD4, GPX3, AQP4, RGMB, MPO, MMP9, CLDN5, PLAGL2, EGFR,
KRT7, FTH1, CLDN18, AKT1, DDIT4, HRAS, DEFB1, MMP1, ERRFI1, PTGER4, CFTR, GSTA1, KRT19, CLDN4, FTL, AQP1, ACP3, TF, PLTP, STAT3, ELF5, NGLY1, FCN1, STAT5A, GSTA3,
RAB4B, GSTA4, GSTA2, UNC13C, ANXA2, CLDN7, CTSH, KRAS, GAPDH, FASN, KRT8, PLG, BMPR1A, CLDN3, PRMT2, LALBA, CRTAC1, THOP1, CD44, LAMB2, CYP2E1, CCR3, GABRP, CRYZ, TSC1,
VEGFA, DHRS2, NT5C, SH3GLB1, SLPI, CA6, TMPRSS11D, ABHD2, GSS, ULK2, HSPA4L, OCLN, PRLR, ANKK1, CXCL10, PPA2, CD79A, SERPINA1, KRT14, CLEC1B, VCAM1, ANXA4, GLRX3, PPARG, SCP2,
GPX2, DCN, FOXA2, HIF3A, FCN3, NFE2L2, SGK1, SLC35A1, NDST1, JUN, CYP1B1, CALCA, TJP1, NQO1, CLDN1, GJA1, ABCA1, EDN1, HMOX1, FGF2, NKRF, CDKN1A, IL10, TJP2, HMGB1,
DST, PRDX6, FCN2, LTF, TIMP2, CXCL2, CSF2, TIMP1, CCL11, CH25H, PI3, PDGFB, C3orf18, ANXA5, SYP, C1S, DOK3, TMPRSS2, CD34, NRAS, GZMA, ANPEP, F8, SNAP23, CDON,
LYNX1, PODXL, PGR, APOA1, SCPEP1, BCL2, ECE1, ERN1, XBP1, LAMP2, NR3C1, HSPA4, GLTP, ACTB, ALDH3A1, NFE2L3, ANXA1, EIF3E, LRRC38, GRHL2, CTSB, CNGA1, SCGB3A2, DUOX1, ACTG1,
PRF1, ELANE, ADA, ITGAM, IGF2BP3, LRBA, CCND1, CADM1, LEP, CAV3, F3, PCYT1B, CTSS, CTSD, CPVL, FOXF2, GCLC, NCK2, HACD3, ENO2, NOS3, TICAM2, CXCL5, DDIT3, TFRC,
FGFR2, FLOT1, FLCN, PTPRS, PTGS2, KAT8, GSTM4, MGAT5, FBP1, ECI1, SPTB, SREBF1, ANXA8, FTSJ1, PGC, ESRP1, CCL5, MBOAT2, NPC2, CYP2S1, MDK, QSOX1, STX2, MX2, GLRX2,
CTSE, SERPINE1, DCLK3, GPRC5A, ABO, NOTCH4, NSF, CUBN, TM4SF1, SETD7, CDS2, MYL9, ACRBP, G6PC3, SPTLC2, KLHL17, CTSZ, SCAP, DGKZ, CFHR1, DGKA, NAPA, SZRD1, HOXB3, UNC13D,
VAMP8, UNC13A, UNC13B, CCL8, GLG1, IL33R, LTBP3, DUOXA1, LAMA5, CARM1, LTBP2, FLOT2, SREBF2, NBPF1, STYK1, PMP2, NFKB2, LAMC2, BDH1, MRPL58, SLC20A2, ICOSLG, DNMT3B, DSP, PTPN3,
ATF4, DSPP, CCNB2, PRDM2, PRSS8, ULK1, PCYT1A, NTRK2, P2RY2
